GO0001710 mesodermal cell fate commitment
Mus musculus, miEAA, miRWalk GO mature

microRNAs (4):
mmu-miR-134-5p, mmu-miR-470-5p, mmu-miR-199a-3p, mmu-miR-296-5p
